# TGIF2LX (TGFB induced factor homeobox 2 like X-linked)

Organism: Homo sapiens
Source: ChEA3 tissue library, colon
Content: genes co-expressed with the factor in samples of this tissue

Co-expressed genes (300):
TUBA3C, MAGEC1, PAGE1, SSX1, GAGE12H, FAM47C, GAGE2A, MAGEA1, HMX1, RP11-42L13.3, LHFPL7, MAGEC2, MAGEA4, BOD1P2, RP11-402P6.15, IFNL4, RP5-860F19.8, EZHIP, OR7E62P, MAGEA5P, C1QTNF4, MAGEB16, CT45A1, IGFN1, TEX13D,
FMR1NB, VCX3A, DPPA5, PRAMEF34P, CT45A3, SSX2, PAGE2, SIAH1P1, DAZL, PNMA5, TRIM43B, ISM2, RP11-382F24.1, DMRTB1, CT47A7, U82695.5, GFPT2, SLC25A3P1, RP13-16H11.9, CT45A6, SSU72L1, H2AB3, CTAG1A, TRIM53CP, CT45A5,
CTAG1B, CT45A9, PAGE5, VCX, CT45A10, DADB-110M10.7, XXBAC-BPG32J3.19, RP11-402P6.12, TFDP3, MAGEA8, VCX2, VCX3B, GAGE12J, FOLR1, SSU72L4, RP1-272E8.2, TUBA3E, RFPL4B, SSU72L2, RP11-402P6.13, KRT16P5, ALX4, TSPYL6, RHOXF1, AF013593.1,
RP11-603B24.1, PAGE2B, VENTXP5, RP11-793I11.1, SQSTM1, AC004870.5, FBLN2, TENM1, RP11-432M8.13, RP11-510M2.4, LEFTY1, RP11-136B18.1, CT47A11, FTHL17, RBMXL3, FAM133A, OR7E108P, GAGE2E, FAM90A7, HORMAD1, IFNB1, IFNL2, KRT31, CT47B1, MAGEB6,
TRIM43, USP17L16P, PPP4R3C, REXO1L2P, GDF5, OR7E10P, RP11-529A4.12, GAGE13, OR7C1, TRIM43CP, HOMER2P2, RP11-165D20.1, GCNA, LRP4, PRAMEF13, CXorf49, CXorf49B, RP11-402P6.9, TCP11, FKBP6, TEX13C, RP11-321E2.8, C6orf15, SIM1, H3-4,
NR0B1, RP11-726G23.10, KRT81, NEFH, GAGE1, TDRD5, ZNF354B, RNF113B, SYNGR3, OR7E122P, BHLHA9, H2BC1, CTB-25J19.1, MAGEA6, TLX3, SRSF1P1, CALML5, ATP6AP2, FAM8A2P, CTD-2027G2.1, MBD3L2, BEGAIN, NKX2-5, CEND1, LUZP4,
DUX4L27, GAGE12F, GAGE12G, MAGEA10, MAGEB6B, AKR1B1, PPY2P, OR5G3, MBD3L3, NYX, MAEL, ATP2B3, MPC1L, OR5G5P, MKRN4P, FEM1AP1, OR10H5, CNN2P7, TATDN2P1, C20orf141, ZNF541, CT47A6, RP11-432M8.9, OR4F8P, L1CAM,
PNLDC1, EPHB3, PPM1H, ELK2BP, RP11-536C10.17, PCOLCE, CLEC2L, SAGE1, PRAMEF8, DPEP3, SSU72L5, RP11-321E2.2, HOMER2P1, CAPSL, RP1-321E8.5, POLR3KP1, CHM, OR4C15, RARRES2P2, EN1, RP13-77O11.8, SSX15P, IL1A, RP11-274M17.1, GDF1,
PRAMEF12, TM4SF19, RP11-218E15.1, SSX4, SSX4B, RP11-38O23.7, PRSS45P, BAGE2, RP11-344N17.15, RP11-432M8.17, FGF4, CYP4X1, PNMA6A, XAGE1B, RAPSN, RP1-52J10.9, RP11-126O22.8, PCCA, AFAP1, OOEP, MEIOB, TDRD12, RP11-726G23.2, NDUFA5P9, GCK,
FOXR2, SNAI1P1, KLK5, ESYT2, CH507-145C22.2, PRR23B, RP13-565O16.2, CETN1, DCAF8L1, KPLCE, RP11-31H15.2, AC108938.3, BHMT2, COX8C, RPL8, RP11-370I10.4, SSX3, ANXA8, HPRT1P1, RP11-321L2.3, TDRD9, SPTBN2, NR2E1, KCNC2, AC152010.1,
NKAIN1P1, CT45A8, DNER, ABCB10P3, CT47A12, EPS15L1, GRM8, CTD-2206G10.2, IFNL3, RP11-549B18.3, USP17L15, OR10A3, RP11-432M8.8, FAM90A13, RYR2, DVL2, RHOXF2, CKS2, FAM90A12, RP11-497J7.4, TIGD5, CT83, IRX1P1, ENTREP2, MEIS3P2,
GSPT2, HK1, PIP5K1A, RP3-406C18.2, ALG1L14P, AMDHD1, H2AC1, USP17L23, IRAK1, RUBCNL, MT1P3, USP17L10, RP11-12L8.2, USP17L12, TUBA3D, TRMT1L, RPL23AP14, RP1-52D1.1, GAS2L1, ADCY9, NR5A1, RP11-56P9.10, PRR35, NEBL, IPPKP1
